# absent ulna

Organism: Mus musculus
Source: Mouse Genome Informatics, Mammalian Phenotype annotations of single-gene genotypes

missing the medial and larger of the two bones of the forearm

Genes whose perturbation gives this phenotype (7):
- Wnt7a (WNT family member 7A): Wnt7a<tm1Amc>/Wnt7a<tm1Amc> PMID:7885472
- Trp63 (transformation related protein 63): Trp63<tm2Brd>/Trp63<tm2Brd> PMID:10227293; Trp63<tm1Brd>/Trp63<tm1Brd> PMID:10227293
- Reck (reversion-inducing-cysteine-rich protein with kazal motifs): Reck<tm1.1Noda>/Reck<tm2.2Noda> PMID:23213437
- Tbx3 (T-box 3): Tbx3<tm2.1Moon>/Tbx3<tm2.1Moon> PMID:22203979
- Bmp5 (bone morphogenetic protein 5): Bmp5<se>/Bmp5<se> PMID:24539717
- Fgf10 (fibroblast growth factor 10): Fgf10<tm1Ska>/Fgf10<tm1Ska> PMID:9916808
- Lmx1b (LIM homeobox transcription factor 1 beta): Lmx1b<tm1Rjo>/Lmx1b<tm1Rjo> PMID:9590288

Identifier: MP:0004360
Parent terms: is a abnormal ulna morphology
